Gli1 (GLI-Kruppel family member GLI1)
Mus musculus, TransmiR v3, ChIP-seq

Level 1: binding at a predicted promoter (3):
mmu-mir-101c, mmu-mir-3062, mmu-mir-6898
